Creutzfeldt-Jakob Disease, Familial
Homo sapiens, Harmonizome dataset DisGeNET Gene-Disease Associations

Link: https://www.disgenet.org/browser/0/1/0/C0751254
Set type: disease
Association: gene-disease associations curated from genetic association studies
Measurement: genetic association by data aggregation from genome-wide association and other genetic association studies

Genes (19):
- PRNP (prion protein (Kanno blood group))
- APOE (apolipoprotein E)
- CARD14 (caspase recruitment domain family member 14)
- CSNK2A2 (casein kinase 2 alpha 2)
- TUBB2A (tubulin beta 2A class IIa)
- ABCB6 (ATP binding cassette subfamily B member 6 (LAN blood group))
- KLRC2 (killer cell lectin like receptor C2)
- GPI (glucose-6-phosphate isomerase)
- MAPT (microtubule associated protein tau)
- C4BPA (complement component 4 binding protein alpha)
- KRT73 (keratin 73)
- H4C4 (H4 clustered histone 4)
- SRD5A3 (steroid 5 alpha-reductase 3)
- PSEN1 (presenilin 1)
- ALDH1A1 (aldehyde dehydrogenase 1 family member A1)
- HLA-DQB1 (major histocompatibility complex, class II, DQ beta 1)
- ATF6 (activating transcription factor 6)
- CPED1 (cadherin like and PC-esterase domain containing 1)
- PRDX2 (peroxiredoxin 2)
